Organism: Homo sapiens
Source: Harmonizome dataset GeneRIF Biological Term Annotations
Set type: biological term
Association: gene-biological term associations from literature-supported statements describing functions of genes
Measurement: association by literature curation

Genes (11):
AR, BMP2, BMP4, DRD4, ESR1, GLI3, IHH, LMBR1, SHH, SLC6A4, SMOC1

Set: digit
